Organism: Homo sapiens
Source: miEAA, GO Annotations indirect mature

microRNAs (19):
hsa-miR-132-3p hsa-miR-329-3p hsa-miR-6088 hsa-miR-4775 hsa-miR-3941 hsa-miR-3662 hsa-miR-1252-3p hsa-miR-4708-5p hsa-miR-377-3p hsa-miR-4770 hsa-miR-190a-3p hsa-miR-4789-5p hsa-miR-362-3p hsa-miR-143-3p hsa-miR-5011-5p hsa-miR-8485 hsa-miR-335-3p hsa-miR-4789-3p hsa-miR-603

microRNA set: HLA-B specific inhibitory MHC class I receptor activity (GO:0030109)
